ZNF714 (zinc finger protein 714)
Homo sapiens, ChEA3 tissue library, innate immunity

Content: genes co-expressed with the factor in samples of this tissue

Co-expressed genes (300):
SCAI, TNRC6B, BMPR1A, AGO3, GJC1, PCDHA4, XKR4, DISP2, ZNF677, PPIL6, ZNF605, ZFP14, TMEM106B, PLCE1, WDR17, SAMD5, MIGA1, CEP97, ZNF8, RPGRIP1L, ZNF568, AKAP9, ZFP30, MBD5, GHR,
SLC35E2A, INTU, FTO, ZC3H14, ZNF292, PHF6, CEP89, TMEM231, SLC4A8, HACE1, ARHGEF12, SLC29A4, SANBR, DDHD2, FAM161A, CLASP1, IFT22, RBMS3, MSH6, MACROD2, DNAJC18, MAGI2, LIPG, ZNF678, ZC3H6,
CCDC90B, ZNF470, TRMT9B, MINDY2, C17orf75, CNTNAP3B, HECW1, IFT38, SOX6, MAPKAPK5, PM20D2, C3orf70, SREK1, ARL10, KAT6B, FAM227A, KAT6A, ZNF445, ZNF37BP, DAAM1, ZNF385D, CCDC180, GPR173, MAP3K9, CDH8,
ARMH4, ARHGEF9, USP54, NF1, FER, ZNF253, TMEM67, ZNF264, SPAG16, ZNF471, IFT81, CNKSR2, SLC7A14, GARRE1, PIAS2, RFTN2, DOCK7, ATRX, RYR3, SVOP, PCNX4, SCN1A, DPY19L3, HUNK, TLCD2,
AS3MT, CBFA2T2, DDX6, SLITRK5, CPLANE1, PDS5B, LRIG2, GREB1L, TTLL7, KLHL7, GABRG3, DENND5B, GABRB3, SYTL2, GPR137C, ZNF738, PLA2G12A, C12orf76, TCEANC2, GPRASP3, RO60, ZNF347, SCRN3, UBE3A, CSPG4P12,
RP11-722G7.1, SLC12A2, TLCD5, ZNF154, MBTD1, CLCC1, RALGPS2, ALG9, LRRC49, HSPA4L, BAZ2B, ZKSCAN1, LSAMP, KMT2A, CCDC40, COL19A1, PROX1, LUZP2, GOLM2, TM2D1, PCSK2, SENP7, NDST3, HACD3, GARNL3,
NCALD, ZNF431, CREB1, RPAIN, LLNLF-187D8.1, ALDH6A1, MIR1915HG, RPRD1A, CBX5, MSI2, VMA21, TTC28, GPALPP1, PREX2, SNAPC3, ZNF529, ZNF558, SEPTIN7, INSYN1, NSD3, BOD1L1, PDCL, RIMS1, FBXO21, IPO9,
PCYT1B, FUT9, CRB1, PSIP1, TBC1D24, SYT5, KALRN, KBTBD6, RNF150, TNKS, NPHP1, ZBTB37, MTX3, CECR2, CC2D2A, FOXK1, SENP2, HLTF, MSI1, ADGRV1, DYNC2I1, SYT16, KIF27, KATNAL1, DENR,
RSF1, VLDLR, ZNF532, HP1BP3, SCUBE2, PLEKHA6, AP3B2, WNK3, ZNF84, ACTR3B, RCN2, PYGO1, ILDR2, ZBTB8A, STARD9, FAT3, CACNG8, TP53BP1, ARMCX4, ZDBF2, KCTD1, RBM12B, AASS, ATP2B4, CHD6,
ZNF772, TPR, ZNF286A, RNF157, DNAJC24, MATCAP2, ST8SIA1, ZNF606, PCDH15, ZC3H13, PRKAA2, ZFHX4, PLEKHH2, DPPA4, IFT172, SMC3, UGGT2, UBN2, CHD7, NEGR1, KCNN3, ZDHHC15, ZNF608, DNAH7, LRP6,
AGO1, ZNF320, LSM14A, SPAST, IFT80, GPC2, PNN, IFT54, PREPL, TAOK1, ERBB2, BICD1, KIAA1958, SUDS3, SCN8A, PAWR, SLC25A36, DPY19L4, POMK, USP49, SKIDA1, TMEM170A, DYNC2H1, FZD3, WWTR1,
CDH6, RSBN1, TTC3, CHST9, CCDC177, SET, KLHL35, LINC02210, SCAPER, FRRS1L, SHANK2, SBF2, SFT2D3, ALDH7A1, ARPP21, NHLRC2, WDR27, NTRK3, CXCL14, DNMT3A, ZNF667, ZNF254, FSD1, CSMD1, RFX3
